positive regulation of receptor localization to synapse
Bos taurus, Gene Ontology annotations

Any process that activates or increases the frequency, rate or extent of receptor localization to synapse.

Identifier: GO:1902685
Synonyms: positive regulation of receptor localisation to synapse; up regulation of receptor localisation to synapse; up regulation of receptor localization to synapse; up-regulation of receptor localisation to synapse; up-regulation of receptor localization to synapse; upregulation of receptor localisation to synapse
Parent terms: is a positive regulation of biological process; is a regulation of receptor localization to synapse
Regulates: positively regulates receptor localization to synapse
Aspect: biological process
Evidence codes: IEA electronic annotation

Genes annotated directly (1):
- STX7 (syntaxin 7): involved in, IEA
